GO term: endoplasmic reticulum subcompartment
Species: Bos taurus
Database: Gene Ontology annotations
Description: A distinct region of the endoplasmic reticulum.
Identifier: GO:0098827
Parent terms: is a organelle subcompartment; part of endoplasmic reticulum
Child terms with annotated genes: endoplasmic reticulum membrane (868); endoplasmic reticulum tubular network (15)
Aspect: cellular component
Further genes annotated only to more specific terms: 871
Evidence codes: IEA electronic annotation

Genes annotated directly (1):
- ATL1 (atlastin GTPase 1): located in, IEA
